Organism: Homo sapiens
Source: Rat Genome Database disease ontology annotations
Evidence codes: IAGP association of genotype and phenotype

Genes annotated directly (1):
- PPP2R3C (protein phosphatase 2 regulatory subunit B''gamma): IAGP from OMIM

Disease: spermatogenic failure 36
A spermatogenic failure characterized by spermatozoa showing anomalies of the head, acrosome, and nucleus of the sperm resulting in reduced fertility that has material basis in heterozygous mutation in the PPP2R3C gene on chromosome 14q13.2.
Identifier: DOID:0111921
Synonyms: SPGF36
Parent terms: is a autosomal dominant disease; is a spermatogenic failure
